Gene list: GOBP_RESPONSE_TO_X_RAY
Species: Mus musculus
Database: MSigDB 2026.2.Mm, GO biological process
Description: response to X-ray
Exact source: GO:0010165

Members (30):
Atm Blm Brca2 Brcc3 Casp3 Ccnd1 Ccnd2 Ercc1 Ercc6 Ercc8 Gata3 Kars1 Lcn10 Lcn2 Lig4 Lrp2 Msh2 Nipbl Nucks1 Pmaip1 Prap1 Rad51 Sfrp1 Sfrp2 Trp53
Xrcc2 Xrcc4 Xrcc5 Xrcc6 Xrra1
